GO term: RNA polymerase II transcription regulator complex
Species: Xenopus laevis
Database: Gene Ontology annotations
Description: A transcription factor complex that acts at a regulatory region of a gene transcribed by RNA polymerase II.
Identifier: GO:0090575
Parent terms: is a transcription regulator complex; is a nuclear protein-containing complex
Child terms with annotated genes: transcription factor TFIIH core complex (6); transcription factor TFIID complex (14); transcription factor TFIIA complex (5); transcription factor TFIIE complex (1); transcription factor TFIIF complex (2); transcription factor TFIIH holo complex (5); core-binding factor complex (2); CCAAT-binding factor complex (3); activin responsive factor complex (2); transcription factor TFIIK complex (2)
Aspect: cellular component
Evidence codes: IEA electronic annotation

Genes annotated directly (1):
- gtf2f2.S (general transcription factor IIF subunit 2 S homeolog): part of, IEA

Further genes annotated to more specific terms (37):
ccnh.L, cdk7.L, foxh1.2.L, foxh1.L, gtf2a1.L, gtf2a1.S, gtf2a1l.L, gtf2a2.L, gtf2a2.S, gtf2e2.L, gtf2f2.L, gtf2h1.L, gtf2h1.S, gtf2h2.S, gtf2h3.L, gtf2h4.S, gtf2h5.L, mnat1.L, nfya.S, nfyb.L, nfyb.S, runx1.L, runx1.S, taf1.L, taf11.S,
taf12.L, taf12.S, taf2.L, taf2.S, taf4.L, taf4.S, taf4b.S, taf6.L, taf6l.S, taf7L.L, taf8.S, tbp.L
